# UMP salvage

Organism: Rattus norvegicus
Source: Gene Ontology annotations
Aspect: biological process
Evidence codes: IEA electronic annotation; ISO sequence orthology; ISS sequence or structural similarity

Any process which produces UMP, uridine monophosphate, from derivatives of it (e.g. cytidine, uridine, cytosine) without de novo synthesis.

Genes annotated directly (6):
- Cda (cytidine deaminase): involved in, IEA; ISO
- Uck1 (uridine-cytidine kinase 1): involved in, IEA; ISO
- Uck2 (uridine-cytidine kinase 2): acts upstream of or within, ISO | involved in, ISS; IEA; ISO
- Uckl1 (uridine-cytidine kinase 1-like 1): involved in, IEA
- Upp1 (uridine phosphorylase 1): involved in, IEA; ISO
- Upp2 (uridine phosphorylase 2): involved in, IEA

Identifier: GO:0044206
Synonyms: UMP biosynthesis via nucleoside salvage pathway; UMP biosynthetic process via nucleoside salvage pathway
Parent terms: is a UMP biosynthetic process; is a pyrimidine ribonucleotide salvage
